Organism: Homo sapiens
Source: Enrichr library PPI Hub Proteins
Set type: proteins that physically interact with the named protein or belong to its complex
Resource: http://amp.pharm.mssm.edu/X2K

Genes (155):
ABCC8 ACP5 ACTB AHSA1 APL2 ARFIP2 ATM ATR BLM BRCA2 CAJ1 CBX1 CCNC CCNO CDC14A CDK1 CDK2 CENG1A CEP126 CG12183 CHD1L CHTF18 CKS85A CLPB COPS6
CPA2 CREBBP CRMP1 CSK CSNK2A1 CYCE CYCK CYP19A1 DED81 DHH1 DLL ECM10 ECR EEF1A1 FAM107B FAM120B FANCM FAU FBA1 FYCO1 GAPDH GCD11 GCD6 GCD7 GDB1
GFA1 GID4 GLUD1 GOLM1 GSK3B GUS1 HERPUD1 HNRNPUL1 HOM2 HSP42 HSP82 HTB2 HUS1 ILV2 ILV3 JID1 KIN KNSTRN KSS1 LBL LIP3 LOC1 LRIF1 MAD2L2 MAPK14
MAU2 MCM2 MCM3 MCM4 MCM5 MED31 MEN1 MET10 NDE1 NEK9 ORC1 ORC2 ORC4 ORC5 PHDP PHO4 PLAA POLR1C POLR1E POLR1F POLR1G POLR1H POLR2E POLR2H PPH22
PRIM1 PRKCA PRKDC PSA1 PSMD3 PWP1 RAD1 RAD51 RAD52 RAD9A RB1CC1 RBM48 RIF1 RIX7 RMI1 RO60 RPA1 RPA3 RPA4 RPC19 RPLP0 RPLP1 RUVBL2 RYBP SAM1
SERTAD3 SNCF SSB1 SSE1 STAT3 SUP45 TIF6 TIMELESS TIPIN TLE1 TOP3A TP53BP1 TRIM21 TRIM24 TRP-TGG3-1 TUB2 TUBB TUBB2A TWDLE TWE UNC119 UNG URA2 UTP14A XPA
XRCC6 YHB1 YKE2 YNK1 ZNF410

Gene list: RPA2
